GO term: regulation of protein export from nucleus
Species: Dictyostelium discoideum
Database: Gene Ontology annotations
Description: Any process that modulates the frequency, rate or extent of the directed movement of proteins from the nucleus to the cytoplasm.
Identifier: GO:0046825
Synonyms: regulation of protein export from cell nucleus; regulation of protein export out of nucleus; regulation of protein transport from nucleus to cytoplasm; regulation of protein-nucleus export
Parent terms: is a regulation of intracellular protein transport; is a regulation of nucleocytoplasmic transport
Regulates: regulates protein export from nucleus
Child terms with annotated genes: positive regulation of protein export from nucleus (1)
Aspect: biological process
Evidence codes: IMP mutant phenotype

Genes annotated directly (1):
- gpaB (G-protein subunit alpha 2): involved in, IMP (has input gtaC; part of chemotaxis to cAMP) PMID:34418534

Further genes annotated to more specific terms (1):
- gskA (GSK family protein kinase)
